Human adenovirus 52 pIIIa (gene: pIIIa)
Homo sapiens, Enrichr library Virus-Host PPI P-HIPSTer 2020

Set type: human proteins that interact, or are predicted to interact, with a virus or viral protein
Resource: http://phipster.org/

Genes (30):
APP, PARP1, YWHAZ, PARP4, HSPA8, BARD1, HSPA4, YWHAQ, UBC, MCPH1, SRC, YWHAE, RFC1, BRCA1, DNTT, HSPA5, NBN, LIG4, CTNNB1, PAXIP1, ECT2, MSN, GRB2, ESR1, EP300,
BAG3, XRCC1, STAT1, STAT3, ATM
